microRNA set: GO0060664 epithelial cell proliferation involved in salivary gland morphogenesis
Species: Rattus norvegicus
Database: miEAA, miRWalk GO mature

microRNAs (1):
rno-miR-494-3p
